# lacrimal apparatus disease

Organism: Homo sapiens
Source: Rat Genome Database disease ontology annotations
Evidence codes: EXP inferred from experiment

An eye disease that affects the lacrimal apparatus (the lacrimal gland and its related structures) which moisten and drain the eye.

Genes annotated directly (1):
- IRX5 (iroquois homeobox 5): EXP from CTD PMID:22581230

Further genes annotated to more specific terms (121):
SOD1 GMPPA ICAM1 TLR4 APOE INVS FCGR2A IL23R TRAF3IP2 MUC5AC CYP1A1 HLA-DRB1 COL5A1 TGM1 CAST TLR3 HLA-DQB1 NFKBIA CCR2 FAS BST2 CRP IL2 IL6 RORC
IL13 TNFSF13B CCR7 SAMD9 IL2RA PTPRQ VIM OPHN1 NCF1 ATP6AP1 LTA MMP3 AFG3L2 CYP1B1 DNM1L REG1A VIP CCR5 PHIP PTPN22 IFNG DKC1 MUC16 IL18 AAAS
CA1 HMOX1 SCN8A MUC1 MUC19 CD40LG AIRE IGSF3 IL10 NEFL HSPA4 C3 AWAT2 CCL20 E2F1 SATB1 ITSN2 STAT4 MMP9 ADSS1 IRAK1BP1 IL1B FREM2 FAR2 SACK1H
IL17A SLC12A2 ID3 NRTN IL12A TNFAIP3 LIG3 DGKQ ST14 PRDM1 PON1 IL4 TLR2 TMEM208 NFIB HLA-DQA1 TGFB1 THBS1 IL1RN TP63 ANXA1 TBL1XR1 HNRNPH1 MAP3K14 MUC4
GTF2I POLR3A CTLA4 TNIP1 GDNF PLTP CALML5 CA2 SELP ADIPOQ MUC5B AQP5 CCL4 CYP19A1 PTTG1 TNF FGFR3 GDI1 FGF10 FGFR2 BDNF

Identifier: DOID:1400
Synonyms: lacrimal apparatus diseases
Parent terms: is a eye disease
Child terms with annotated genes: LADD syndrome (3); aplasia of lacrimal and salivary glands (1); dry eye syndrome (98); excessive tearing (4); lacrimal duct obstruction (9); acute inflammation of lacrimal passage (3); Alacrima (7); Congenital Alacrima (1); dacryocystitis (3)
